Organism: Caenorhabditis elegans
Source: Alliance of Genome Resources disease annotations
Evidence codes: IEA electronic annotation

Associated genes (1):
- svh-1 (Serine protease svh-1): implicated via orthology, IEA based on PRSS12 (Hsa)

Disease: autosomal recessive intellectual developmental disorder 1
An autosomal recessive intellectual developmental disorder that has material basis in homozygous mutation in the gene encoding neurotrypsin (PRSS12) on chromosome 4q25.
Identifier: DOID:0081177
Synonyms: intellectual disability, autosomal recessive 1; mental retardation, autosomal recessive 1; MRT1
Parent terms: is a autosomal recessive intellectual developmental disorder
